Organism: Caenorhabditis elegans
Source: WormEnrichr library PPI Hubs BioGRID 2018
Set type: interaction partners of the named gene

Genes (16):
atn-1 bed-1 F54D1.1 ifg-1 ima-2 lin-38 math-39 pbs-3 prp-9 R12B2.2 repo-1 swsn-1 T24E12.6 tir-1 tsct-1 vab-23

Gene set: prp-21
